phragmoplast assembly
Arabidopsis thaliana, Gene Ontology annotations

The formation of a structure composed of actin, myosin, and associated proteins that will function in cytokinesis in cells that perform cytokinesis by cell plate formation. The structure usually contains antiparallel microtubules and membrane (often visible as vesicles).

Identifier: GO:0000914
Parent terms: is a assembly of actomyosin apparatus involved in mitotic cytokinesis; part of cytokinesis by cell plate formation
Aspect: biological process
Evidence codes: IDA direct assay; IEA electronic annotation; IMP mutant phenotype

Genes annotated directly (4):
- AT1G33940 (Serine/Threonine-kinase ULK4-like protein): involved in, IEA
- ATN (cyclin family): acts upstream of or within, IMP PMID:17964159
- AT5G18700 (kinase family with ARM repeat domain-containing protein): acts upstream of or within, IMP PMID:19268593 | involved in, IEA
- PHIP1 (phragmoplastin interacting protein 1): involved in, IDA PMID:18621982
